Compound: PD233135
Species: Homo sapiens
Database: Probes & Drugs

Targets (4):
- FBXO3 (F-box protein 3): biochemical pActivity 4.75
- FTL (ferritin light chain): biochemical pActivity 4.5
- KMT2A (lysine methyltransferase 2A): biochemical pActivity 4.7
- MEN1 (menin 1): biochemical pActivity 4.7
